microRNA set: positive regulation of immature T cell proliferation in thymus (GO:0033092)
Species: Rattus norvegicus
Database: miEAA, GO Annotations indirect mature

microRNAs (2):
- rno-miR-128-3p
- rno-miR-203a-3p
